glucose-6-phosphate isomerase activity
Escherichia coli K-12, Gene Ontology annotations

Catalysis of the reaction: alpha-D-glucose 6-phosphate = beta-D-fructose 6-phosphate.

Identifier: GO:0004347
Parent terms: is a intramolecular oxidoreductase activity, interconverting aldoses and ketoses
Aspect: molecular function
Evidence codes: IBA biological aspect of ancestor; IDA direct assay; IEA electronic annotation; IMP mutant phenotype

Genes annotated directly (2):
- pgi (glucose-6-phosphate isomerase): enables, IDA PMID:17239859; IMP PMID:5328748; IDA PMID:7004378; IEA; 1 more
- kduI (5-dehydro-4-deoxy-D-glucuronate isomerase): enables, IDA PMID:32179131
